Organism: Homo sapiens
Source: Harmonizome dataset TISSUES Text-mining Tissue Protein Expression Evidence Scores
Set type: tissue
Association: protein-tissue associations from automated text-mining of biomedical literature
Measurement: association by text-mining

Genes (268):
NOS3, KNG1, PLAT, INS, EDN1, CCL2, ACE, F3, VEGFA, AAAS, ALB, REN, HBA1, HBA2, GUCY2C, NPR1, VWF, CRP, ITGA2B, ICAM1, NPY, FGF2, SOD2, EDNRA, NPPA,
GCG, NCBP3, APOE, GLB1, PLG, F2, MMP9, IL6, PDGFB, SELP, PCNA, TNF, KDR, VCAM1, MMP2, HIF1A, TBXA2R, SCYL3, GPR180, CAT, ADM, TSPO, OR7D4, TFPI, PTGIR,
SMUG1, AKT1, APOB, POLE4, PPP1R14A, TAC1, FLT1, ANGPT1, PIK3C2A, MB, PGF, DECR1, MPO, MYLK3, DNAH8, SERPINF2, COG2, CDH5, CALCA, CXCL12, EIF2B1, F8, SELE, CD34, AGTR2,
SERPINC1, IL1B, PRB3, CSN3, ASB5, POMC, SERPINE1, IGLV6-57, FTSJ3, PRPSAP1, MLX, PTH, HMOX1, AP2A2, KCNIP3, PPP1R12A, ABRA, MAP9, CD68, F7, AVP, LSM5, FAR2, IGF1, PTGS2,
NUDT21, FN1, BDKRB1, TBXAS1, THBD, CFL2, MYLK, TRPV1, LARS1, PDHX, AGER, PPBP, CCR2, TRIM37, ARPP21, NOTCH1, MYH11, COPA, MTHFR, MBTPS2, ADD1, C1QTNF9, LDLR, RDH11, ESAM,
AGGF1, PFAS, AGTR1, KLK1, MGAM, SMTN, ANGPTL5, TGFB1, CCNA2, HEY2, TAGLN, ANGPT2, GPX5, GPX4, NPPB, ANGPTL3, AHSG, AMY2A, NUDT6, GPX1, GOT1, LEP, TIMP1, PROM1, PDE9A,
PYY, SNTG1, APOA1, SIX6, FGF1, LY86, CDKN1A, ALPG, ALPL, ALPP, F9, RIN3, CBS, DNTT, DNAJC16, GOT2, SHC1, EGR1, DNM1, IL10, GIPC1, IL12A, ZNF24, NDST1, PRKCB,
PON1, GJA4, KMT2A, CRIP2, CX3CL1, CCR5, COL2A1, S100A1, BDKRB2, PDGFA, SERPIND1, GPAA1, STAT3, ADRA1A, MYOD1, ZNF699, ITGAL, MAPK3, MTO1, CPA6, CALM3, S100A9, CALM2, ADRA1B, CALM1,
ADO, ITGAM, AGT, FAM131C, GOLGA3, ATIC, TLR4, HOXC11, DLL4, NOP56, CSRP2, IGFBP3, PEG10, SF1, MAP1S, UBE2K, SST, PDE3A, NOX4, CS, AGTRAP, CKM, TLR2, MRI1, RAC3,
EDN3, RAC1, BSX, DLL1, CASP3, NAA10, DMD, F5, IDI1, HMGB1, ABR, MRTFB, DBH, APLN, PLAU, BTNL2, CCND1, TRPV4, ZKSCAN7, CRH, TIMP2, BCHE, ZC3HC1, UTS2, PSPC1,
NGF, IQGAP1, FUT2, COL8A1, MCAM, FOS, LIPG, MMP1, RAPGEF2, SGCA, EFNB2, GLP1R, PPARGC1B, MTUS1, CXCL8, TERF1, PDGFC, POLE

Gene set: femoral artery
The main artery of the thigh, supplying blood to the groin and lower extremity. (BRENDA Tissue and Enzyme Source Ontology, BTO_0001624)
